Gene list: 12(13)-EpOME
Species: Homo sapiens
Database: Harmonizome dataset MW Enzyme Metabolite Associations
Link: https://www.kegg.jp/entry/C14826
Set type: metabolite
Association: protein-metabolite associations from low-throughput or high-throughput metabolomics studies
Measurement: association by data aggregation

Genes (7):
CYP1A2, CYP2C19, CYP2C8, CYP2C9, CYP2E1, CYP2J2, CYP3A4
